Organism: Homo sapiens
Source: Harmonizome dataset DisGeNET Gene-Disease Associations
Set type: disease
Association: gene-disease associations curated from genetic association studies
Measurement: genetic association by data aggregation from genome-wide association and other genetic association studies

Genes (211):
ABCC9, ACE, ACE2, ADH1B, ADIPOQ, AGBL4, AGT, AGTR1, AKAP6, AOPEP, APOM, ARHGAP10, ARMH3, ARNT2, ASAH1, ATXN1, BEST3, C1orf185, CALCR, CALU, CAMK2D, CAND2, CASQ2, CASZ1, CAV1,
CAV2, CAV3, CDK6, CDKN1A, CDKN2A, CEP68, CFL2, CGA, CHAF1A, COG5, CREB5, CRP, CSRP3, CUL4A, CXCL12, CYP2C19, CYTH1, DBH, DES, DGKB, DLD, DNAH10, DPF3, EDN1, EDNRB,
ELK3, ENHO, EPHA3, EPHB1, ERBB4, ESR2, FBRSL1, FBXO32, FGF5, FKBP5, FRMD4B, FXN, GATA4, GCOM1, GJA5, GNB4, GOPC, GOSR2, GTF2I, GYPC, HAND2, HCN4, HERC1, HIP1R, HRC,
HSF2, HSPG2, HTR4, IGF1R, IL37, IL6, IRF2BPL, ITGB2, KAT2A, KAT2B, KCNA5, KCND2, KCND3, KCNE2, KCNH2, KCNJ2, KCNJ5, KCNN2, KCNN3, KDM1B, KIF3C, LAD1, LHX3, LRIG1, LRMDA,
LRRC10, MAP6, MAPT, MBD5, MCL1, MEX3C, MFAP4, MMP9, MYH6, MYH7, MYO18B, MYO1C, MYOCD, MYOT, MYOZ1, MYPN, NACA, NAV2, NEBL, NEURL1, NKX2-5, NLRP3, NOS3, NPPB, NR3C1,
NRG1, NUCKS1, OPN1SW, PAK2, PCLAF, PHLDA1, PHLDB2, PITX2, PKD1L1, PKP2, PLAU, PLN, PPARG, PPFIA4, PPP2R3A, PRKAG2, PRRX1, PSMB7, PTK2, RARRES2, RBM20, REEP1, REEP3, REN, RGMB,
RPL3L, RPS2, RYR2, SCMH1, SCN10A, SCN1B, SCN2B, SCN5A, SELE, SELP, SGCA, SH3PXD2A, SIRT1, SLC27A6, SLC35F1, SLC6A2, SLC9B1, SLIT3, SMAD7, SNCA, SNRNP27, SORL1, SOX15, SOX5, SPATS2L,
SSPN, SULT1E1, SUN1, SYNE2, SYNPO2L, TAT, TBX3, TBX5, TCFL5, TGFB1, THBD, THRB, TIMP1, TIMP4, TNFRSF11B, TNFSF12, TNNI1, TTN, TUBA8, UBE4B, USP3, USP34, UST, VCAM1, VWF,
WDR1, WIPF1, WNT3, WNT8A, XPO1, XPO7, XXYLT1, ZFHX3, ZNF143, ZNF462, ZPBP2

Gene set: Paroxysmal Atrial Fibrillation
Episodes of atrial fibrillation that typically last for several hours up to one day and terminate spontaneously. (Human Phenotype Ontology, HP_0004757)
Link: https://www.disgenet.org/browser/0/1/0/C0235480
